Compounds and their targets, DrugCentral
Organism: Neisseria meningitidis serogroup C / serotype 2a (strain ATCC 700532 / DSM 15464 / FAM18)

biapenem: Penicillin-binding protein 1 (ponA; enzyme)
cefetamet pivoxil: Penicillin-binding protein 1 (ponA; enzyme)
ertapenem: Penicillin-binding protein 1 (ponA; enzyme)
imipenem: Penicillin-binding protein 1 (ponA; pIC50 7; enzyme)
meropenem: Penicillin-binding protein 1 (ponA; enzyme)
